Organism: Homo sapiens
Source: Harmonizome dataset TISSUES Text-mining Tissue Protein Expression Evidence Scores
Set type: tissue
Association: protein-tissue associations from automated text-mining of biomedical literature
Measurement: association by text-mining

Genes (185):
NF2, TFE3, KRT7, SST, PGR, TG, ASMTL, ENO2, TSPO, WT1, KRT20, PDGFB, MEN1, GSC2, CALCA, ESR1, TLE2, TP53, PTGER4, SPP1, AKT1, SPARC, CD68, AMACR, GAST,
OPTC, FBXO5, SMARCB1, CDH16, PAX8, TEAD1, AURKAIP1, TLE3, PDZD2, MIB1, B3GAT1, MCM6, CTSB, RXRG, MTOR, CDH1, DLC1, MCM4, SYP, CYFIP2, MCM5, CALB2, PLAU, RB1, PRKAR1A,
DSP, ASPSCR1, PRCC, PDGFRA, CTSK, STAT3, COL14A1, COL5A1, PPY, IL6, NKX2-1, ERBB2, CDKN2A, CASP3, MCM3, CD34, HES1, RPS6KB1, IGF1, ALK, CHGA, KRT5, SSTR2, NOTCH2NLA, NOTCH2,
TGFB1, TGM2, YAP1, CTSS, SP100, OSCAR, GFAP, VEGFA, CA9, CHEK2, FN1, EIF5A, CSTA, JAK1, OTP, ALPG, ALPL, ALPP, DAB2, DDX21, MAPK3, BIRC5, GCG, SSTR4, HPD,
PDGFRB, BCL3, CLDN1, ALOX5, MKI67, CTSD, CLDN7, MLANA, BMP1, IFNA1, GZMM, NDUFS4, SSTR3, MMP9, CTSL, EMP2, FBLN5, SCGB1D1, ASPN, MIF, RELA, ADK, WNK2, HPRT1, WNK3,
ZC3H12A, BGLAP, TPO, CPN1, NF1, MN1, NT5C2, CTAG2, CD5, ANO1, BAGE2, SPTBN1, PKP2, EPB41, SH2D1A, TERT, MAGEC1, TIMP3, WNK4, TFPI2, TOP1, EIF2AK3, PIP, WNK1, DAPK1,
FUT4, SLC2A1, EIF4EBP1, HOXD9, CDKN2B, GZMB, PROS1, HOXA9, FECH, MCM7, ADA, CASP9, IGF2, MGMT, MAP2K1, FER, NFKBIA, JUP, BCL2L1, MAGEA3, NOTCH1, DNTT, MUC5B, DIABLO, ANG,
PMEL, PIK3CA, INSR, CADM1, CD163, JAG1, TFPI, F8, ANPEP, GSTA3

Gene set: meningioma cell
A cell of a slow-growing tumor of the meninges, occurring most often in adults. (BRENDA Tissue and Enzyme Source Ontology, BTO_0001756)
